# snRNA import into nucleus

Organism: Macaca mulatta
Source: Gene Ontology annotations
Aspect: biological process
Evidence codes: IEA electronic annotation

The directed movement of snRNA, small nuclear ribonucleic acid into the nucleus.

Genes annotated directly (2):
- IMP3 (IMP U3 small nucleolar ribonucleoprotein 3): involved in, IEA
- SNUPN (snurportin 1): involved in, IEA

Identifier: GO:0061015
Parent terms: is a RNA import into nucleus; is a snRNA transport
